# long QT syndrome 2

Organism: Homo sapiens
Source: GenCC gene-disease validity submissions

Genes (2):
- ALG10B (ALG10 alpha-1,2-glucosyltransferase B): limited (unknown, Labcorp Genetics (formerly Invitae)) PMID:3707172
- KCNH2 (potassium voltage-gated channel subfamily H member 2): definitive (autosomal dominant, Ambry Genetics); strong (autosomal dominant, Labcorp Genetics (formerly Invitae)) PMID:10973849 PMID:19862833; definitive (autosomal dominant, G2P) PMID:9927399 PMID:10491368; supportive (autosomal dominant, Orphanet) PMID:20301308 PMID:24093767

Identifier: MONDO:0013367
